Organism: Homo sapiens
Source: Enrichr library Rummagene signatures
Set type: gene sets mined from supplementary tables of open-access papers
Resource: https://rummagene.com/

Labelled up (42):
- PDZK1IP1 (PDZK1 interacting protein 1)
- SNCA (synuclein alpha)
- RUNDC3A (RUN domain containing 3A)
- OR2W3 (olfactory receptor family 2 subfamily W member 3)
- GMPR (guanosine monophosphate reductase)
- SLC14A1 (solute carrier family 14 member 1 (Kidd blood group))
- PLEK2 (pleckstrin 2)
- VWCE (von Willebrand factor C and EGF domains)
- HBQ1 (hemoglobin subunit theta 1)
- ESPN (espin)
- MRC2 (mannose receptor C-type 2)
- CA1 (carbonic anhydrase 1)
- GYPA (glycophorin A (MNS blood group))
- TUBB2A (tubulin beta 2A class IIa)
- SEC14L3 (SEC14 like lipid binding 3)
- MIMS2 (mitochondrial inner membrane structural 2)
- SLC6A9 (solute carrier family 6 member 9)
- GYPC (glycophorin C (Gerbich blood group))
- SLC4A1 (solute carrier family 4 member 1 (Diego blood group))
- GYPE (glycophorin E (MNS blood group))
- ALAS2 (5'-aminolevulinate synthase 2)
- SLC6A8 (solute carrier family 6 member 8)
- DCAF12 (DDB1 and CUL4 associated factor 12)
- OSBP2 (oxysterol binding protein 2)
- SLC25A39 (solute carrier family 25 member 39)
- KLF1 (KLF transcription factor 1)
- TROAP (trophinin associated protein)
- HBG1 (hemoglobin subunit gamma 1)
- SELENBP1 (selenium binding protein 1)
- KLC3 (kinesin light chain 3)
- GYPB (glycophorin B (MNS blood group))
- TMPRSS9 (transmembrane serine protease 9)
- PLVAP (plasmalemma vesicle associated protein)
- BCL2L1 (BCL2 like 1)
- EPB42 (erythrocyte membrane protein band 4.2)
- MYL4 (myosin light chain 4)
- HBG2 (hemoglobin subunit gamma 2)
- DIS3L2 (DIS3 like 3'-5' exoribonuclease 2)
- AHSP (alpha hemoglobin stabilizing protein)
- STRADB (STE20 related adaptor beta)
- TNS1 (tensin 1)
- DMTN (dematin actin binding protein)

Gene set: PMC9335189-pnas.2201967119.sd02.xlsx-Top 50 Up-Regulated genes-Top 50 Up-Regulated Genes
Study: PMC9335189
